Organism: Danio rerio
Source: ZFIN single-gene phenotypes, by affected structure or process
Aspect: zebrafish anatomy

Genes whose perturbation gives this phenotype (173):
- acsl4b: (cartilage tissue malformed) y1Tg + MO1-acsl4b ZDB-PUB-180929-4; (cartilage tissue malformed) ba2Tg + MO1-acsl4b ZDB-PUB-180929-4
- adamts9: (morphology) adamts9<stl756/stl756> ZDB-PUB-201209-13
- alcama: (decreased length) WT + MO4-alcama ZDB-PUB-101122-3; (decreased size) WT + MO1-alcama + MO1-tp53 ZDB-PUB-090106-20
- asip1: (has extra parts of type melanocyte) asip1<iim08/iim08> ZDB-PUB-190308-8
- atg13: (hypertrophic chondrocyte increased distribution) atg13<fci500/fci500>; hu5910Tg ZDB-PUB-211029-5; (chondrocyte decreased amount) atg13<fci500/fci500> ZDB-PUB-211029-5; (cell population proliferation decreased process quality) atg13<fci500/fci500>; hu5910Tg ZDB-PUB-211029-5; 2 more
- barx1: (notched) barx1<fh330/fh330> ZDB-PUB-130703-13; (notched) barx1<fh331/fh331> ZDB-PUB-130703-13
- bdnf: (malformed) AB + MO1-bdnf ZDB-PUB-090217-4
- bicra: (morphology) bicra<b1404/b1404> ZDB-PUB-201125-8
- boc: (malformed) boc<ty54z/ty54z> ZDB-PUB-101201-47; (increased width) boc<ty54z/ty54z> ZDB-PUB-101201-47
- bum: (malformed) bum<tg413/tg413> ZDB-PUB-100202-20
- cachd1 (cache domain containing 1): (decreased area) cachd1<nu202/nu202>; zf195Tg ZDB-PUB-240103-1
- cacna1c (calcium voltage-gated channel subunit alpha1 C): (decreased size) WT + MO1-cacna1c + MO2-cacna1c ZDB-PUB-130412-15; (decreased size) cacna1c<m379/m379> ZDB-PUB-130412-15
- cad: (atrophied) cad<hu10125/hu10125>; cad<hi2694Tg/hi2694Tg> ZDB-PUB-141009-4
- capzb: (decreased size) capzb<hi1858bTg/hi1858bTg> ZDB-PUB-160114-5; (hypoplastic) capzb<hi1858bTg/hi1858bTg> ZDB-PUB-160114-5; (decreased length) capzb<hi1858bTg/hi1858bTg> ZDB-PUB-160114-5
- ccn6: (decreased length) WT + MO1-ccn6 ZDB-PUB-070912-4; (decreased size) WT + MO1-ccn6 ZDB-PUB-070912-4; (chondrocyte decreased amount) WT + MO1-ccn6 ZDB-PUB-070912-4; 1 more
- cdipt: (protruding) cdipt<nt9/nt9> ZDB-PUB-050318-11
- cdkl5: (decreased length) cdkl5<sa21938/+> (AB) ZDB-PUB-220607-24; (decreased length) cdkl5<sa21938/sa21938> (AB) ZDB-PUB-220607-24
- cep55l: (disorganized) cep55l<uy25/uy25> ZDB-PUB-190801-24; (spatial pattern) cep55l<uy25/uy25> ZDB-PUB-190801-24
- chd7: (increased angle to head) chd7<iaf17/iaf17> ZDB-PUB-240314-5; (decreased length) chd7<iaf17/iaf17> ZDB-PUB-240314-5; (absent) TU + MO8-chd7 ZDB-PUB-160716-5
- chsy1: (protruding) WT + MO2-chsy1 + MO4-tp53 ZDB-PUB-101209-20; (protruding) WT + MO1-chsy1 ZDB-PUB-101209-20
- col11a1a: (shortened) AB + MO1-col11a1a ZDB-PUB-200904-1
- col11a2: (increased width) col11a2<sa18324/sa18324> ZDB-PUB-180927-4; (decreased length) col11a2<sa18324/sa18324> ZDB-PUB-180927-4; (decreased amount) col11a2<sa18324/sa18324> ZDB-PUB-180927-4; 1 more
- cpsf1: (shape) cpsf1<zdfI8a12/zdfI8a12> (AB) ZDB-PUB-110221-22
- crispld2: (absent) WT + MO3-crispld2 ZDB-PUB-120815-13
- crocc2: (morphology) crocc2<sa20707/sa20707> ZDB-PUB-210316-19
- ctcf (CCCTC-binding factor (zinc finger protein)): (absent) WT + MO3-ctcf ZDB-PUB-110207-26
- cygb1: (dysplastic) cygb1<sud20/sud20> (RW) ZDB-PUB-201229-21
- cyp1b1: (immature) AB + CRISPR1-cyp1b1 + CRISPR2-cyp1b1 ZDB-PUB-210703-31
- cyp26b1: (protruding) cyp26b1<ti230g/ti230g> ZDB-PUB-970210-30
- dicer1 (dicer 1, ribonuclease III): (morphology) dicer1<sa9205/sa9205> ZDB-PUB-190308-12; (morphology) WT + MO1-dicer1 ZDB-PUB-190308-12
- dlst: (quality) dlst<hi1903cTg> ZDB-PUB-060503-2
- dtymk: (cartilage element structure) dtymk<zf3834/zf3834> (AB) ZDB-PUB-211221-7
- edn1: (decreased size) edn1<tf216b/tf216b> (TU) ZDB-PUB-180124-2; (decreased size) edn1<tf216b/tf216b> ZDB-PUB-970210-30; (orientation eye) edn1<tf216b/tf216b> ZDB-PUB-030304-18; 1 more
- ednrab: (decreased length) WT + MO1-ednrab ZDB-PUB-061229-1
- eftud2: (shortened) eftud2<fdu301/+> ZDB-PUB-191207-1
- elf3: (protruding) AB + MO1-elf3 ZDB-PUB-221118-3; (protruding) AB + MO2-elf3 ZDB-PUB-221118-3
- esrrga: (decreased size) WT + MO1-esrrga ZDB-PUB-140513-127; (decreased size) WT + MO2-esrrga ZDB-PUB-140513-127
- esrrgb: (decreased size) WT + MO1-esrrgb ZDB-PUB-140513-127; (decreased size) WT + MO2-esrrgb ZDB-PUB-140513-127
- extl3: (quality) extl3<tm70g/tm70g> ZDB-PUB-060503-2; (morphology) extl3<tw24/tw24> ZDB-PUB-970210-29; (quality) extl3<tw24/tw24> ZDB-PUB-060503-2; 11 more
- fam20b (FAM20B glycosaminoglycan xylosylkinase): (decreased length) fam20b<b1127/b1127> (AB) ZDB-PUB-110914-16
- fam32a: (increased thickness) fam32a<hi3885Tg/hi3885Tg> ZDB-PUB-070601-2
- fbln8: (hypoplastic) twu34Tg + MO2-fbln8 ZDB-PUB-140513-222
- fgf3: (malformed) AB + CRISPR2-fgf3 + CRISPR3-fgf3 ZDB-PUB-190501-4; (malformed) fgf3<t24152/t24152> (TU) ZDB-PUB-190501-4; (malformed) AB + MO9-fgf3 ZDB-PUB-190501-4
- fgf8a: (malformed) fgf8a<ti282a/+> ZDB-PUB-070504-11; (bilateral symmetry) fgf8a<ti282a/+> ZDB-PUB-070504-11
- fmr1: (decreased length) fmr1<sib7/sib7> (AB) ZDB-PUB-200213-5
- fosab: (morphology) WT + MO2-fosab ZDB-PUB-230904-62; (morphology) WT + CRISPR1-fosab + CRISPR2-fosab ZDB-PUB-230904-62
- foxe1: (decreased size) WT + MO1-foxe1 ZDB-PUB-090616-16; (deformed) WT + MO1-foxe1 ZDB-PUB-090616-16
- foxi1: (quality) foxi1<hi1321Tg> ZDB-PUB-060503-2
- foxl1 (forkhead box L1): (cartilage element decreased size) foxl1<nfl1/nfl1> (AB) ZDB-PUB-220728-10
- frzb: (absent) WT + MO3-frzb ZDB-PUB-130710-93
- fscn1a: (decreased size) ir937Tg + MO1-fscn1a + MO4-tp53 ZDB-PUB-161224-16
- furina: (quality) furina<td204e/td204e> ZDB-PUB-060503-2; (decreased size) furina<td204e/td204e> ZDB-PUB-970210-30; (decreased size) furina<tg419/tg419> ZDB-PUB-970210-30
- fxn: (decreased size) WT + MO1-fxn ZDB-PUB-250109-59; (morphology) WT + MO1-fxn ZDB-PUB-250109-59
- fzd7a: (absent) WT + MO2-fzd7a ZDB-PUB-130710-93
- gabarapa: (hypoplastic) WT + MO1-gabarapa ZDB-PUB-100202-14; (hypoplastic) WT + MO2-gabarapa ZDB-PUB-100202-14
- gad1b: (decreased size) WIK + MO1-gad1b ZDB-PUB-180913-8
- gcm2: (exserted) WT + MO5-gcm2 ZDB-PUB-040826-7
- get: (quality) get<ty111/ty111> ZDB-PUB-060503-2; (quality) get<ti240/ti240> ZDB-PUB-060503-2; (morphology) get<ty111/ty111> ZDB-PUB-970210-30; 1 more
- gfpt1: (decreased size) gfpt1<j23e1/j23e1> (SJD/C32) ZDB-PUB-070625-3
- gle1: (decreased size) gle1<hi4161aTg/hi4161aTg> (TL) ZDB-PUB-160228-2
- gnav1 (guanine nucleotide binding protein (G protein) alpha v1): (deformed) gnav1<uk10/uk10> (AB/TU) ZDB-PUB-240511-4
- gnptab: (malformed) WT + MO1-gnptab ZDB-PUB-091023-51; (malformed) WT + MO2-gnptab ZDB-PUB-091023-51; (retracted) WT + MO2-gnptab ZDB-PUB-091023-51; 1 more
- golgb1: (increased length) golgb1<sa11389/sa11389> ZDB-PUB-171103-13; (decreased width) golgb1<sa11389/sa11389> ZDB-PUB-171103-13; (increased length) golgb1<bsl077/bsl077> ZDB-PUB-171103-13; 1 more
- grhl3: (cell population proliferation decreased process quality) WT + MO2-grhl3 ZDB-PUB-140611-1
- h3-3a: (absent) h3f3a<db1092/db1092> ZDB-PUB-121012-9
- ham: (quality) ham<te296c/te296c> ZDB-PUB-060503-2
- hdac4: (lacks parts or has fewer parts of type Meckel's cartilage) hdac4<aik3/+> (AB) ZDB-PUB-190116-6; (lacks parts or has fewer parts of type Meckel's cartilage) hdac4<aik3/aik3> (AB) ZDB-PUB-190116-6
- hen: (quality) hen<tu248/tu248> ZDB-PUB-060503-2; (morphology) hen<tu248/tu248> ZDB-PUB-970210-30; (quality) hen<tq251f/tq251f> ZDB-PUB-060503-2; 1 more
- hip1: (aplastic) WT + MO1-hip1 ZDB-PUB-100211-32; (aplastic) WT + MO2-hip1 ZDB-PUB-100211-32
- hmgcrb: (decreased length) hmgcrb<s617/+> ZDB-PUB-160805-4
- hspg2: (truncated) AB + MO4-hspg2 ZDB-PUB-210309-5
- htt: (malformed) AB + MO1-htt ZDB-PUB-090217-4
- itpr1b: (decreased size) WT + MO4-itpr1b ZDB-PUB-210323-7; (decreased size) WT + MO3-itpr1b ZDB-PUB-210323-7
- kat2a: (decreased amount) kat2a<co1007/co1007> (AB) ZDB-PUB-181115-3
- kdm6a: (decreased size) WT + MO1-kdm6a ZDB-PUB-130207-17
- kmt2d: (morphology) AB + CRISPR14-kmt2d + CRISPR15-kmt2d + CRISPR16-kmt2d ZDB-PUB-240124-10
- knz: (decreased size) knz<tft78/tft78> (AB) ZDB-PUB-110119-23
- kras: (decreased size) WT + MO3-kras ZDB-PUB-120207-4
- ljw: (increased length) ljw<m82/m82> (AB) ZDB-PUB-970210-31
- lrp5: (bone mineralization decreased process quality) lrp5<biu102/biu102> (AB) ZDB-PUB-220921-10
- lrrc39: (malformed) s883Tg + MO1-lrrc39 ZDB-PUB-090310-18
- ltbp1: (decreased width) TU + MO1-ltbp1 ZDB-PUB-220324-9; (decreased length) TU + MO1-ltbp1 ZDB-PUB-220324-9
- lyo: (decreased size) lyo<tft69/tft69> (AB) ZDB-PUB-110119-23
- mafbb: (protruding) mafbb<zf3556/zf3556> (AB) ZDB-PUB-210407-42; (protruding) mafbb<zf3556/+> (AB) ZDB-PUB-210407-42
- mef2ca: (quality) mef2ca<tn213/tn213> ZDB-PUB-060503-2; (decreased size) mef2ca<tn213/tn213> ZDB-PUB-970210-30
- mia3: (increased amount) mia3<mw92/mw92>; mw85Tg ZDB-PUB-210114-16
- mir1-1: (decreased length) mir1-1<zf3464/zf3464> (TU) ZDB-PUB-210309-7
- mymk: (open) mymk<mb14/mb14> ZDB-PUB-180718-10
- mynn: (absence of anatomical entity) mynn<ioz054Gt/ioz054Gt> ZDB-PUB-220622-19
- myo1ha: (decreased length) TU + MO1-myo1ha ZDB-PUB-180710-16; (mislocalised posteriorly) TU + MO1-myo1ha ZDB-PUB-180710-16
- myo1hb: (decreased length) TU + MO1-myo1hb ZDB-PUB-180710-16
- naa10: (decreased size) WT + MO1-naa10 ZDB-PUB-150808-2
- naca: (immature) naca<t30953/t30953> ZDB-PUB-150929-13
- neb: (morphology) neb<sa15371/sa15371> ZDB-PUB-240318-1; (morphology) neb<sa11973/sa11973> ZDB-PUB-240318-1
- nkx3-2: (decreased length) nkx3-2<ua5011/ua5011> (AB) ZDB-PUB-200613-5; (splayed ventral) nkx3-2<ua5011/ua5011> (AB) ZDB-PUB-200613-5; (cartilage element fused with palatoquadrate cartilage) nkx3-2<el802/el802> ZDB-PUB-210120-15; 1 more
- noc: (decreased size) noc<m579/m579> (AB) ZDB-PUB-970210-31
- nolc1: (decreased width) WT + MO3-nolc1 ZDB-PUB-190309-6
- nr3c1: (decreased length) nr3c1<zf3372/zf3372> (AB) ZDB-PUB-200212-17
- nucleolin: (decreased size) ncl<hi2078Tg/hi2078Tg> (AB/TU) ZDB-PUB-220629-7
- otx2b: (decreased size) otx2b<hu3625/hu3625> (AB) ZDB-PUB-200422-89
- p2rx3a: (malformed) WT + MO1-p2rx3a ZDB-PUB-090622-4
- panx3 (pannexin 3): (decreased size) WT + MO1-panx3 + MO4-tp53 ZDB-PUB-150718-4
- pgap1: (protruding) WT + MO1-pgap1 ZDB-PUB-120514-16
- pheta1: (decreased width) pheta1<vt2/vt2>; vt5Tg ZDB-PUB-200403-16; (decreased width) pheta1<vt2/vt2>; vt4Tg ZDB-PUB-200403-16; (decreased width and length) pheta1<vt2/vt2> ZDB-PUB-200403-16; 2 more
- pheta2: (decreased width and length) pheta2<vt3/vt3> ZDB-PUB-200403-16
- phf21ab (PHD finger protein 21Ab): (decreased size) WT + MO1-phf21ab ZDB-PUB-120718-1
- phf8 (PHD finger protein 8): (aplastic) WT + MO1-phf8 ZDB-PUB-100719-42; (decreased size) WT + MO1-phf8 ZDB-PUB-100719-42
- pitx2: (morphology) pitx2<mw709/mw709> ZDB-PUB-180306-7; (mislocalised ventrally) WT + MO4-pitx2 ZDB-PUB-120207-8
- pkn2a: (decreased size) WT + MO1-pkn2a ZDB-PUB-151109-1
- plcb3: (decreased size) plcb3<tg203e/tg203e> ZDB-PUB-970210-30; (decreased size) plcb3<th210/th210> ZDB-PUB-970210-30; (quality) plcb3<th210/th210> ZDB-PUB-060503-2
- poc1b: (decreased length) WT + MO1-poc1b ZDB-PUB-091221-11; (malformed) WT + MO1-poc1b ZDB-PUB-091221-11
- polr1c: (apoptotic) polr1c<hi1124Tg/hi1124Tg> ZDB-PUB-160315-7; (apoptotic) AB + MO1-polr1c ZDB-PUB-160315-7
- prdm13: (morphology) prdm13<sa16464/sa16464> (AB) ZDB-PUB-220408-11
- ptch2: (protruding) ptch2<tc294z/tc294z> ZDB-PUB-080519-2; (proliferative) ptch2<hu1602/hu1602> ZDB-PUB-091120-45
- rars1 (arginyl-tRNA synthetase 1): (protruding) WT + CRISPR1-rars1 + CRISPR2-rars1 ZDB-PUB-250109-171
- rbck1: (decreased length) WT + MO1-rbck1 ZDB-PUB-101027-15
- rerea: (fused with palatoquadrate arch) rerea<tb210/tb210> ZDB-PUB-070629-17
- rfc2: (morphology) rfc2<ck179a/ck179a> ZDB-PUB-241008-4
- rfc5: (morphology) rfc5<ck171a/ck171a> ZDB-PUB-241008-4
- rmrp: (decreased size) rmrp<zf3563/zf3563> ZDB-PUB-190627-12; (malformed) rmrp<zf3563/zf3563> ZDB-PUB-190627-12
- rtn4b: (absent) t10Tg + MO2-rtn4b ZDB-PUB-140513-98; (absent) WT + MO2-rtn4b ZDB-PUB-140513-98
- s1pr2: (anterior-posterior axis decreased length) s1pr2<ko322/ko322> ZDB-PUB-150623-12; (morphology) s1pr2<ko322/ko322> ZDB-PUB-150623-12
- scfd1 (sec1 family domain containing 1): (absent) scfd1<nju201Gt/nju201Gt> ZDB-PUB-161117-1; (absence of anatomical entity) scfd1<vcc43/vcc43> ZDB-PUB-231028-53; (decreased size) scfd1<nju201Gt/nju201Gt> ZDB-PUB-161117-1; 2 more
- sec23b: (decreased size) WT + MO2-sec23b ZDB-PUB-090706-6; (decreased size) WT + MO1-sec23b ZDB-PUB-090706-6
- sf3b4: (decreased size) sf3b4<hi1159Tg/hi1159Tg> ZDB-PUB-230602-36
- shrprbck1r: (decreased length) WT + MO2-shrprbck1r ZDB-PUB-101027-15
- smarca4a: (decreased size) smarca4a<a8/a8> ZDB-PUB-230427-57
- sox10: (morphology) TU + MO1-sox10 ZDB-PUB-160716-5
- sox32: (decreased size) sox32<ta56/ta56>; y1Tg ZDB-PUB-120106-5
- sp7: (protruding) sp7<hu2790/hu2790> ZDB-PUB-160320-10
- sparc: (decreased size) AB + MO3-sparc ZDB-PUB-080429-7; (decreased size) AB + MO2-sparc ZDB-PUB-080429-7
- sphk2 (sphingosine kinase 2): (disorganized) sphk2<ko822/ko822> ZDB-PUB-150425-7
- spl: (increased length) spl<m636/m636> (AB) ZDB-PUB-970210-31
- stat3: (morphology) stat3<zf3574/zf3574> (AB) ZDB-PUB-220801-3
- tasp1: (decreased length) tasp1<s4006/s4006> (EKW) ZDB-PUB-220506-23
- tfap2e: (decreased size) AB/TL + MO3-tfap2e ZDB-PUB-250109-32; (morphology) vu234Tg + MO3-tfap2e ZDB-PUB-250109-32
- tgfb3: (malformed) SING + MO1-tgfb3 + MO2-tgfb3 ZDB-PUB-100427-5; (malformed) SING + MO1-tgfb3 ZDB-PUB-100427-5; (malformed) SING + MO2-tgfb3 ZDB-PUB-100427-5; 1 more
- thi: (decreased length) thi<m214/m214> (AB) ZDB-PUB-970210-31
- tshr: (hypertrophic) tshr<b1071/b1071> ZDB-PUB-140830-7
- unm_t30359: (decreased thickness) unm_t30359<t30359> (TU) ZDB-PUB-060606-1
- unm_t30361: (increased size) unm_t30361<t30361> (TU) ZDB-PUB-060606-1
- unm_t30362: (increased size) unm_t30362<t30362> (TU) ZDB-PUB-060606-1
- unm_t30441: (increased size) unm_t30441<t30441> (TU) ZDB-PUB-060606-1
- unm_t30442: (increased size) unm_t30442<t30442> (TU) ZDB-PUB-060606-1
- unm_t30604: (increased size) unm_t30604<t30604> (TU) ZDB-PUB-060606-1
- unm_t30607: (malformed) unm_t30607<t30607> (TU) ZDB-PUB-060606-1
- unm_t30611: (increased size) unm_t30611<t30611> (TU) ZDB-PUB-060606-1
- unm_t30748: (increased size) unm_t30748<t30748> (TU) ZDB-PUB-060606-1
- unm_t30749: (absent) unm_t30749<t30749> (TU) ZDB-PUB-060606-1
- unm_t30752: (decreased size) unm_t30752<t30752> (TU) ZDB-PUB-060606-1
- unm_te292d: (protruding) unm_te292d<te292d/te292d> ZDB-PUB-970210-30
- unm_tft60: (decreased size) unm_tft60<tft60/tft60> (AB) ZDB-PUB-110119-23
- unm_tft93: (shape) unm_tft93<tft93/tft93> (AB) ZDB-PUB-110119-23
- unm_ti236: (quality) unm_ti236<ti236> ZDB-PUB-060503-2; (morphology) unm_ti236<ti236/ti236> ZDB-PUB-970210-30
- unm_to79b: (quality) unm_to79b<to79b> ZDB-PUB-060503-2
- unm_tq221b: (quality) unm_tq221b<tq221b> ZDB-PUB-060503-2; (morphology) unm_tq221b<tq221b/tq221b> ZDB-PUB-970210-34
- unm_tx224: (quality) unm_tx224<tx224> ZDB-PUB-060503-2
- unm_tx238c: (quality) unm_tx238c<tx238c> ZDB-PUB-060503-2
- unm_ty22e: (quality) unm_ty22e<ty22e> ZDB-PUB-060503-2
- unm_zf635: (protruding) unm_zf635<zf635/zf635>; sj2Tg ZDB-PUB-141127-2
- unm_zf636: (protruding) unm_zf636<zf636/zf636>; sj2Tg ZDB-PUB-141127-2
- uxs1: (decreased size) uxs1<w60/w60> ZDB-PUB-100317-28
- vdra: (decreased size) vdr<tft100/tft100> (AB) ZDB-PUB-110119-23
- vgll4l: (open) WT + MO1-vgll4l ZDB-PUB-130416-20; (open) WT + MO2-vgll4l ZDB-PUB-130416-20
- vwa1: (dysplastic) TU + CRISPR4-vwa1 ZDB-PUB-230429-51; (dysplastic) vwa1<pkm101/pkm101> (TU) ZDB-PUB-230429-51
- wars1: (shortened) NHGRI-1 + CRISPR1-wars1 + CRISPR2-wars1 + CRISPR3-wars1 + CRISPR4-wars1 ZDB-PUB-220712-12
- wib: (decreased size) wib<m384/m384> (AB) ZDB-PUB-970210-31
- wnt9a: (aplastic) TU + MO1-wnt9a ZDB-PUB-101201-5
- wnt9b (wingless-type MMTV integration site family, member 9B): (increased amount) AB + MO2-wnt9b ZDB-PUB-151112-9; (increased distribution) AB + MO2-wnt9b ZDB-PUB-151112-9
- zfp36l2: (hypoplastic) WT + MO1-zfp36l2 ZDB-PUB-240207-1
- zic2a: (malformed) WT + MO3-zic2a ZDB-PUB-130610-54
- zic2b: (shortened) WT + MO2-zic2b ZDB-PUB-130610-54
- zrsr2: (decreased size) zrsr2<hg129/hg129> (NHGRI-1) ZDB-PUB-220924-21; (atrophied) zrsr2<hg129/hg129> (NHGRI-1) ZDB-PUB-220924-21

Further genes annotated to more specific terms (227):
acvr2aa, acvr2ba, ahr2, aldh1a2, aldh1l1, alx1, arhgef38, atg7, auts2a, b3gat3, b4galt7, bap1, bil, bmp2b, brk, brpf1, camk1da, caspa, ccn2a, cfdp1, chn, clcn7, cnbpa, cobll1b, col11a1b,
colec11, coro1ca, creb3l2, csnk1a1, cspg4, cyld, cyld2, dcaf7, dchs2, dcn, ddrgk1, def6a, deg, disc1, dlx1a, dlx2a, dlx4b, dlx5a, dlx6a, dmrt2b, doo, ece1, efemp1, egf, egr1,
eif3ea, eif3f, enpp2, erbb3b, esr1, esr2a, ewsr1a, exosc9, ext2, faf1, fam50a, fat3a, fer, fgf10a, fgfr3, fgfrl1a, fn1a, foxd3, fras1, frk, ftt, fxyd6, fzd6, gldc, gon4lb,
gpatch3, gpc4, hai, hand2, hcfc1b, hdac1, hmgcs1, hot, hspa8, ids, ift172, ift52, ift80, ihha, ip6k2a, irx7, itga8, jag1a, jag1b, josd2, kat2b, kng1, koi, l1camb, lbh,
lit, lmna, loxl3b, lpar1, ltv1, macc1, marcksa, marcksb, masp1, mbtps1, mecom, med14, meis1b, meis2a, mkxa, mmachc, mmp14a, mpzl1l, myf5, mysm1, nansa, nbas, nectin1a, nfybb, nkx2-3,
nkx2-5, nog1, nomo, nr1h3, nsd2, nup107, nup62l, ocrl, ofd1, ostn, pak1, pappa2, pappaa, pbx4, pes1, pknox1.2, pls3, pmm2, pold1, polr1a, polr1d, ponzr1, prdm16, prdm5, psmb1,
psmc6, psmd7, ptch1, pth1a, radil, rbm24a, rgp1, ric1, roh, rpl13, rptor, rspo3, runx3, sar1b, scrib, scxa, sec13, sec24d, sgo1, sh3pxd2aa, skib, slc10a7, smad5, smc5, sox9a,
sox9b, specc1, spns2, src, stra6, taf5, tbo, tbx1, tfap2a, tgfb2, thap11, tinagl1, tln1, tmem165, tnfaip3, trrap, tshz2, uba2, uchl5, unc45b, unm_tc4, unm_tg212, unm_tj214, unm_tn17, unm_to119e,
unm_to259b, unm_to274, unm_tv42b, unm_ty118a, usb1, usp15, usp18, usp20, usp21, usp36, usp37, usp39, usp44, usp5, usp7, vangl2, vdrb, vgll2a, wdr11, wls, wnt11f2, wnt16, wnt5b, yap1, zfhx4,
znf143b, znf385c

Phenotype: ventral mandibular arch
The ventral portion of the first pharyngeal arch, comprising the lower jaw.
Identifier: ZFA:0001273
Synonyms: lower jaw; mandible; mandibular series
Parent terms: is a anatomical entity; is a anatomical cluster; part of oral region; part of mandibular arch skeleton
Child terms with annotated genes: dentary (18); retroarticular (9); anguloarticular (4); Meckel's cartilage (312)
